# negative regulation of chromosome condensation

Organism: Saccharomyces cerevisiae S288C
Source: Gene Ontology annotations
Aspect: biological process
Evidence codes: IMP mutant phenotype

Any process that stops, prevents or reduces the frequency, rate or extent of chromosome condensation.

Genes annotated directly (1):
- RAD61 (Rad61p): involved in, IMP PMID:23219725

Identifier: GO:1902340
Synonyms: down regulation of chromosome condensation; down regulation of eukaryotic chromosome condensation; down regulation of nuclear chromosome condensation; down-regulation of chromosome condensation; down-regulation of eukaryotic chromosome condensation; down-regulation of nuclear chromosome condensation
Parent terms: is a regulation of chromosome condensation; is a negative regulation of chromosome organization
Regulates: negatively regulates chromosome condensation
